Organism: Homo sapiens
Source: Enrichr library Jensen COMPARTMENTS
Set type: proteins located in a subcellular compartment
Resource: http://compartments.jensenlab.org/

Genes (913):
KCNA1, TMC2, CRYAB, KCNA2, MACO1, TTYH1, SLC7A9, JADE1, RSPH1, SEPTIN2, TAS2R46, AIF1, IFT81, PACSIN1, PKD1L1, KSR1, TH, BBS4, PVALB, GPM6A, KCNK1, CNGA1, B4GALT1, GRIK3, WWC1,
ARHGAP32, FKBP4, IQGAP1, MKS1, DISC1, USH1G, CIMAP3, TCTN1, IFT27, DEFB1, GNB1, MYO10, ELK1, GLI1, CETN2, ABCA7, RPS3, AGBL4, CEP290, DPEP1, ARRB2, SLC27A4, CASK, SLC18A2, GLIPR1L1,
CFAP20, SLC34A3, FAP, CNTNAP2, FGR, FZD9, ODF2, CCK, CILK1, PPP1CA, NR1D1, PTCH1, RAB8A, CEP83, TTC8, IFT43, SIGMAR1, PTCHD3, IFT70B, RAB3A, FARP1, ADCYAP1, KIF2A, SEPTIN12, PDYN,
ARHGAP4, ARPC2, DYNLL2, SHTN1, CYLD, MAP1B, CIMAP1A, PRKACG, EEF1A1, RGS9, DTNBP1, CALCA, IFT22, MYO1C, CSNK1E, KIF3B, CCDC39, WRAP73, BLOC1S6, SRC, SPATA6, SCNN1A, DPYSL2, CD36, SLC17A3,
GRIA1, TNFRSF1B, CYS1, VAMP1, ROBO2, ATG16L1, CATSPER4, NPFF, SOD1, ANTXR1, FSCN1, VTI1A, KLHL17, SYT7, SLC46A1, TAS2R4, MAPK8IP1, POPDC1, TRPV4, AURKA, CALB1, PTEN, GUCA1C, NSF, UCHL1,
BBS2, TBC1D7, SPAG17, OXT, PLEKHO1, PIP5K1C, SPAG16, SNAPIN, NTS, EPHB1, GRK4, UNC13C, KIF3C, TTLL8, BAIAP2, KCNA6, SCARB1, NME8, MACF1, PTPRN2, SHANK1, GABRG2, NMU, NDRG2, CEP162,
AP3B1, THEM4, DNAH6, IFT52, TMOD2, SLC26A6, TTLL6, ADRA2C, TWF1, FOLR1, KCND2, KPTN, PACRG, RAB7A, USH2A, EPHA2, TANC1, TWF2, TTC21B, MAPK1, IFT20, SEPTIN7, WDR81, ADGRL1, PREX1,
SLC5A6, POC1A, PFKM, SPTBN1, CFAP410, SPA17, HCN3, GHRH, RAB28, C2CD5, MAP1LC3B, PRKAR2B, CPLX2, DLG2, PTPN23, PTBP2, KLC1, SPAG6, CCDC183, DRD1, MYO5A, ZFYVE27, ZMYND8, RP1, NRGN,
ITLN1, GUCY2D, TMEM141, CNTNAP1, EPS8, TMC1, LRRC4, DAAM1, DOCK7, PDE6G, ITGA2, KCNAB1, BBS1, POLG, EEA1, KIRREL1, GNA12, FUS, SERPINF1, RPGRIP1, CYBRD1, NAPA, MYO7A, DRC1, SYNJ1,
CFAP221, CDH8, CNGA3, KCNJ11, PDE4A, RAB5A, C2CD3, NTRK2, RTN4R, CTNNB1, ADA, AKT2, FBF1, DMTN, SNCA, MYOC, SLC6A18, CHRM2, PDE9A, PTPRN, CTNND1, PTK2B, EHD1, MAP3K12, STMN2,
CRTAC1, NRSN1, SLC32A1, CNR1, PARD3, NAPEPLD, CNGA2, HAP1, PCM1, PAFAH1B1, LPAR1, CLTRN, CPLANE1, RGS10, NRG1, SEZ6, OSBPL3, INPP5E, DPP4, DAG1, CFAP418, TCHP, SLC39A6, UNC119B, CENPF,
EPS15, SRSF10, IFT46, ATG14, CLASP2, PRKACA, STX6, EPS8L2, MYO1D, AP2A1, PRKCZ, SLC3A1, MOK, GPR161, RAB21, TMEM107, CC2D2A, ANK1, DYNLRB2, NCKAP1, LRP2, TPM1, EVC2, MAP2K4, SYT1,
BLOC1S2, SIPA1L1, CFAP54, SYNDIG1, IFT172, FBXO2, DAB2IP, BSN, ERC2, SLC18A1, DNALI1, AQP1, VIL1, WLS, SEPTIN5, TMEM67, CBL, CXADR, SHISA9, ATP7A, POC1B, CA9, MYH10, UCN3, PHLPP2,
SHPK, PQBP1, LCP1, IFT122, KCNK2, IFIT5, SEPTIN9, STMN4, TTBK2, APBB2, SLC5A1, DNAAF19, VAMP2, GRIK5, AP3S2, MAPT, CNN3, EHD3, PIK3R4, PLEK, RASGRP2, MUC20, COMT, DYNLL1, WDPCP,
KIF3A, LAMP5, DLG1, TULP3, DNAJC5, CCSAP, OFD1, DICER1, GNGT1, MME, SLC22A12, TMEM237, DLG3, MACIR, CEP131, RPGRIP1L, PLA2G4F, DYNLRB1, MAPRE1, CEP20, DNAI2, KIFAP3, CEP164, CIB1, OTX2,
MYO6, TOR1A, TSC1, PIP5K1A, SLC8A3, ATP2B4, DRD2, PDPN, BIN1, HK1, ATG7, CFAP100, SPTBN5, CFAP46, PENK, DNAAF1, GPER1, DYNC2I1, KCNJ2, APC2, MBP, UNC13B, CFAP206, ODAD3, KCNN2,
AP3M1, SLC22A5, ARL6, ANK3, AAK1, HSP90AB1, DNAH17, ARHGAP35, EFHC1, TOGARAM1, NECTIN1, SYNGAP1, BBS7, FKBP1A, PROM1, KIF17, SLC12A5, PDZK1, TMEM231, CRIPT, OLFM1, IFT88, AK2, SCLT1, FLRT1,
MAK, GDPD5, DGKI, S100P, AP3D1, DYNC2LI1, GRK7, ABCA4, KIF5B, SLC9A6, RAB35, GLUL, ITGA8, MOB2, FLNA, L1CAM, HYDIN, CEP19, DNAH2, PCDHB8, GSTM3, ATP6V0D1, IFT56, SRI, CFAP74,
AGBL2, EXOC7, STX4, PODXL, CSPG4, KIF1A, ROM1, NME1, GPRIN1, ITGB3, TTLL3, GABARAP, FAM161A, BLOC1S1, WDR19, TUBG1, HIP1R, PLEKHA1, USP9X, PCDH9, ODAD1, CPLANE2, SLC75A1, JPH4, PNOC,
SPTBN4, FRMD7, RSPH9, GAP43, ARF4, AP3S1, CATSPERG, FRMPD4, DPYSL3, LZTS1, VASP, MSN, CAD, TRPV2, ARFGEF2, CTTN, PALMD, KATNB1, SIRT2, HHIP, GRIN1, AMFR, CA4, P2RX3, ERMN,
AKAP4, SSTR3, SLC6A19, KIAA0586, P2RX4, B9D2, DCDC2, AK8, ANG, GNAT1, GOT1, KCNQ3, KCNH1, PALLD, APC, DNAH1, AHI1, BLOC1S3, SSNA1, CHRM1, SQSTM1, IFT140, TIRAP, CTTNBP2, FGD2,
DAGLA, SPATA13, TBC1D30, SYN1, PAK1, AIF1L, GNRH1, BBOF1, GLI3, CANX, EPHA4, PRKACB, PALM, DDX6, DYNLT4, RAC1, ODF1, ZPR1, PIEZO1, FSTL3, ARC, CEACAM16, RASGRF1, DZIP1, KIF21B,
NFASC, CATSPERD, TBC1D10C, TESC, GABARAPL1, LAMA2, PKD1, TRPM6, CCR6, BLOC1S5, CDK5R1, MARK4, HOMER2, MYL7, OPRD1, KIF4A, NOX1, ATP6V0A4, TRPC5, ENKUR, INPP5K, NHERF1, SLC1A2, GRIK2, SETX,
SNTG1, ATG5, PACSIN2, CDK5, KCNC4, HIF1A, TLN1, SPG7, CNGB1, ITGB1, APBB1, PPP1R9A, SV2A, PFN2, NRP1, CCDC40, KIF13B, ESPN, CPLX1, HNRNPR, SEPTIN11, SNAP25, IFT74, SMO, PRSS12,
CABP4, NCMAP, DNAH3, GNAT3, OPN1SW, FGF13, ULK3, COBL, CCDC63, NDRG4, CEP89, CHRM3, KIF20B, SEPTIN6, TPX2, CNIH3, EZR, KANK1, TACR3, RHO, FMR1, CNIH2, LHFPL5, SLC8A2, EXOC8,
CEP41, SCN8A, ARPC1A, SPEF1, ALS2, DYNC2I2, TIMP2, SCIMP, ACTN2, PGAM4, OPN1LW, SCN2A, TMEM216, IFT57, RANGAP1, AKR1B1, ARPC3, GIPC1, IGF2BP1, SLC18A3, MAG, GUCA1B, SYNPO, MNS1, BMX,
CRHBP, SPATA7, SLC26A3, PEMT, NEK8, NRCAM, AKAP3, SLC11A2, SSX2IP, ABI1, EPB41L3, ODF4, IFT38, ASAP1, PTPRO, AMBRA1, PIK3C3, FERMT2, MAPK8IP3, MGARP, GLI2, PPP1CC, NLGN1, PTH1R, RUFY3,
NTSR1, DRD5, ATP1A2, B9D1, NIN, DZIP1L, HTR2A, PGK2, AK1, ARF6, CFAP126, BASP1, STRN4, KCNC2, DMD, UHMK1, TAPT1, GRK1, GRM7, NEURL1, SNAP29, CABYR, AP3B2, SPRY2, ITPKA,
PLEK2, CROCC, CNGA4, DLG4, NPHP4, DNM2, PKD2L1, RNF40, GRID2, ARHGEF2, SLC17A8, TSPEAR, CDHR5, RPGR, SEPTIN4, DNAH8, RAB25, SYNGR1, MAP4, RP1L1, TCTN3, PLAUR, ADORA1, PEX19, ILK,
DNAJB13, DNAH5, MKKS, AP1S1, ADCY10, KNCN, AP2M1, PPP5C, SRGAP2, BBIP1, DRC3, AP3M2, EPB41L5, GRM3, KIF5A, KCNQ2, DVL1, HPCA, CNTN2, STXBP1, GRID2IP, ADGRE2, SYT11, PDE6A, SPEF2,
LRRK2, CDHR1, CDKL5, CYTH2, CAMK2D, SHANK3, SUFU, TUBB4A, PRKAR1A, DDN, DNAH9, CALB2, CPAP, GNA13, SH3YL1, EPS8L1, SHANK2, GUCA1A, KLC3, SLC26A4, UNC5A, CDHR2, TIAM1, WDR35, RAB3IP,
BLOC1S4, DNM1, KIF5C, GUCY2F, NPC1L1, TAS2R43, ATP2B1, IFT25, FKBP15, ASIC2, GSK3B, UNC13A, ARHGAP44, GNAT2, TRPV1, DLC1, NDEL1, FERMT1, PKHD1, MT3, OPRM1, NF2, STRC, HSP90AA1, STMN3,
TBC1D24, RSPH4A, KIRREL3, RAC3, CRH, DIAPH1, CFL1, STRN, AKAP9, UBE2K, THY1, ITGAV, DNM3, UCN, DBN1, PSEN1, TULP1, DYNC2H1, BBS5, RTTN, STX3, NEDD1, ATF4, DNAI1, PDE6B,
KIF19, OPN1MW2, UTRN, NGEF, CBARP, PCDHGB1, TIAM2, SCRG1, TSHZ3, ITGA3, BBS9, SPOCK1, SLC34A2, SLC8A1, RP2, RIPOR2, FLRT3, SYNE2, DRC4, DSCAM, RIGI, ARL13B, SLC34A1, INTU, KCNIP3,
UMOD, OPA1, RGS14, PKD2, ATP1A3, SLC9A3, SYP, FLACC1, PDXP, FXR1, SLC6A14, BOC, DNAH7, ODAD2, ARHGEF4, NRXN1, ARRB1, ORAI2, ANKS1B, CUBN, SGCE, KCNC3, PRKAR2A, IGHMBP2, SAXO1,
PTPRJ, CEP126, SPRY4, AKT1, PROM2, FZD3, CLTB, TENM2, MTMR2, INPP5J, CCDC120, EXOC4, KCNAB2, KIF1B, CFAP73, EVC, IFT54, APP, IFT80, KIF7, DHRS3, PRKAR1B, KCNC1, OPHN1, TMEM17,
SCN1B, OPRK1, MYH14, SPAST, DCTN2, WHRN, TOPORS, LRRTM1, TCTN2, GPI, ATP8B1, FGD5, NOS1

Gene set: Cell projection part
